Cell type: Endothelial cell, Pancreas
Species: Homo sapiens
Database: CellMarker 2.0
Cell Ontology: CL:0000115
Papers: Single-cell transcriptome analysis of tumor and stromal compartments of pancreatic ductal adenocarcinoma primary tumors and metastatic lesions. Genome medicine 2020 (PMID 32988401) | Single-Nucleus and In Situ RNA-Sequencing Reveal Cell Topographies in the Human Pancreas. Gastroenterology 2020 (PMID 33212097) | TCF7 is not essential for glucose homeostasis in mice. Molecular metabolism 2021 (PMID 33741532) | Efficient and precise single-cell reference atlas mapping with Symphony. Nature communications 2021 (PMID 34620862)
Tissue: Pancreas
Condition: normal

Marker genes (9):
- B2M (beta-2-microglobulin): experiment (PMID 33212097)
- CD36 (CD36 molecule (CD36 blood group)): experiment (PMID 33212097)
- CDH5 (cadherin 5): experiment (PMID 34620862)
- FLT1 (fms related receptor tyrosine kinase 1): experiment (PMID 33212097)
- KDR (kinase insert domain receptor): experiment (PMID 32988401)
- PECAM1 (platelet and endothelial cell adhesion molecule 1): experiment (PMID 33741532)
- PLVAP (plasmalemma vesicle associated protein): experiment (PMID 33212097)
- SLCO2A1 (solute carrier organic anion transporter family member 2A1): experiment (PMID 33212097)
- VWF (von Willebrand factor): experiment (PMID 32988401, 33212097)
